larval neuropil glial cell
Drosophila melanogaster, Alliance of Genome Resources curated wild-type expression

Any neuropil glial cell of the larva.

Identifier: FBbt:00047856
Synonyms: larval neuropil associated glial cell; larval pNPG; larval primary neuropil glia
Parent terms: is a larval glial cell; is a neuropil glial cell; part of larval neuropil glial sheath
Child terms with annotated genes: embryonic/larval ensheathing glial cell (78); embryonic/larval astrocyte-like glial cell (2); larval brain neuropil glial cell (5); larval VNC neuropil glial cell (96); embryonic/larval epithelial glial cell (3)

Genes expressed here (7):
- kon (kon-tiki): (larval stage, immunohistochemistry) PMID:27551055
- pros (prospero): (larval stage, in situ reporter) PMID:27551055
- alrm (astrocytic leucine-rich repeat molecule): (larval stage, in situ reporter) PMID:27551055
- naz (nazgul): (larval stage, immunohistochemistry) PMID:27551055
- yki (yorkie): (third instar larval stage, immunohistochemistry) PMID:22069188
- e (ebony): (larval stage, immunohistochemistry) PMID:27551055
- Gs2 (Glutamine synthetase 2): (larval stage, immunohistochemistry) PMID:27551055

Further genes annotated to more specific terms (102):
- drl (derailed)
- H15 (H15)
- DIP-gamma (Dpr-interacting protein gamma)
- D (Dichaete)
- knrl (knirps-like)
- Ntan1 (N-terminal amidohydrolase 1)
- wrapper (wrapper)
- aos (argos)
- AhcyL1 (Adenosylhomocysteinase like 1)
- hebe (hebe)
- pnt (pointed)
- zfh2 (Zn finger homeodomain 2)
- axo (axotactin)
- Tsp42Ee (Tetraspanin 42Ee)
- pod1 (pod1 coronin)
- Jhbp1 (Juvenile hormone binding protein 1)
- fabp (fatty acid binding protein)
- dbo (diablo)
- CG11902 (uncharacterized protein)
- CG11426 (uncharacterized protein)
- vir-1 (virus-induced RNA 1)
- Tsp2A (Tetraspanin 2A)
- mfas (midline fasciclin)
- wry (weary)
- nebu (nebulosa)
- zfh1 (Zn finger homeodomain 1)
- hid (head involution defective)
- CG31145 (uncharacterized protein)
- sog (short gastrulation)
- slim (scruin like at the midline)
- rumpel (rumpel)
- gcm2 (gcm2)
- CG6126 (uncharacterized protein)
- nemy (no extended memory)
- Sulf1 (Sulfated)
- Kr-h1 (Kruppel homolog 1)
- Nep4 (Neprilysin 4)
- TP53INP (Tumor protein p53 inducible nuclear protein)
- CG45075 (uncharacterized protein)
- NimC4 (Nimrod C4)
- moody (moody)
- Hsp27 (Heat shock protein 27)
- CG6225 (uncharacterized protein)
- Mmp1 (Matrix metalloproteinase 1)
- nrv2 (nervana 2)
- Lpin (Lipin)
- svp (seven up)
- GlcAT-P (Glucuronyltransferase P)
- shop (shopper)
- eEF1alpha1 (eukaryotic translation elongation factor 1 alpha 1)
- ftz (fushi tarazu)
- CG18417 (uncharacterized protein)
- CenB1A (Centaurin beta 1A)
- l(1)sc (lethal of scute)
- Ser (Serrate)
- CG15117 (uncharacterized protein)
- CG5149 (uncharacterized protein)
- ringer (ringmaker)
- Mnt (Mnt)
- Octbeta1R (Octopamine beta1 receptor)
- nvy (nervy)
- DIP-alpha (Dpr-interacting protein alpha)
- Dr (Drop)
- Stam (Signal transducing adaptor molecule)
- CG4829 (uncharacterized protein)
- CASK (CASK)
- Got1 (Glutamate oxaloacetate transaminase 1)
- CG30116 (uncharacterized protein)
- zyd (zydeco)
- rau (rau)
- HGTX (HGTX)
- gb (genderblind)
- nerfin-1 (nervous fingers 1)
- mab-21 (mab-21)
- Nagk (N-acetylglucosamine kinase)
- MFS3 (Major Facilitator Superfamily Transporter 3)
- bero (belly roll)
- fkh (fork head)
- myo (myoglianin)
- fz3 (frizzled 3)
- loco (locomotion defects)
- pain (painless)
- Gabat (gamma-aminobutyric acid transaminase)
- Mes2 (Mesoderm-expressed 2)
- CG6044 (uncharacterized protein)
- Cad74A (Cadherin 74A)
- gcm (glial cells missing)
- Ect3 (Ectoderm-expressed 3)
- jus (julius seizure)
- Gdi (GDP dissociation inhibitor)
- sim (single-minded)
- slp2 (sloppy paired 2)
- NetA (Netrin-A)
- Ptp4E (Protein tyrosine phosphatase 4E)
- CG32354 (uncharacterized protein)
- repo (reversed polarity)
- shep (alan shepard)
- lama (lamina ancestor)
- mirr (mirror)
- CG10359 (uncharacterized protein)
- Pvf3 (PDGF- and VEGF-related factor 3)
- CG13248 (uncharacterized protein)
